Mesenchymal Cell Brain Human
Homo sapiens, Enrichr library CellMarker 2024

Set type: marker genes of a cell type
Resource: http://bio-bigdata.hrbmu.edu.cn/CellMarker/

Genes (10):
- ZEB2 (zinc finger E-box binding homeobox 2)
- CHI3L1 (chitinase 3 like 1)
- CXCL2 (C-X-C motif chemokine ligand 2)
- COL1A1 (collagen type I alpha 1 chain)
- HIF1A (hypoxia inducible factor 1 subunit alpha)
- RNMT (RNA guanine-7 methyltransferase)
- LUM (lumican)
- RUNX1 (RUNX family transcription factor 1)
- CSF1 (colony stimulating factor 1)
- CCN2 (cellular communication network factor 2)
